# regulation of myeloid cell differentiation (GO:0045637)

Organism: Danio rerio
Source: FishEnrichr library GO Biological Process GeneRIF Predicted zscore
Set type: genes predicted for the term from their co-expression with genes already linked to it

Genes (68):
- ajuba (ajuba LIM protein)
- akt2 (AKT serine/threonine kinase 2)
- arf1 (ARF GTPase 1)
- bmp2a (bone morphogenetic protein 2a)
- boc (BOC cell adhesion associated, oncogene regulated)
- cd2ap (CD2 associated protein)
- cd79a (CD79a molecule, immunoglobulin-associated alpha)
- cebpa (CCAAT enhancer binding protein alpha)
- cfl1l (cofilin 1 (non-muscle), like)
- col1a1b (collagen, type I, alpha 1b)
- creb3l2 (cAMP responsive element binding protein 3 like 2)
- ctsk (cathepsin K)
- dlx3b (distal-less homeobox 3b)
- dusp6 (dual specificity phosphatase 6)
- eif3ha (eukaryotic translation initiation factor 3, subunit H, a)
- enpp1 (ectonucleotide pyrophosphatase/phosphodiesterase 1)
- enpp2 (ectonucleotide pyrophosphatase/phosphodiesterase 2)
- entpd1 (ectonucleoside triphosphate diphosphohydrolase 1)
- ep300a (EP300 lysine acetyltransferase a)
- ephb4b (eph receptor B4b)
- fam53b (family with sequence similarity 53 member B)
- flna (filamin A, alpha (actin binding protein 280))
- foxc1b (forkhead box C1b)
- fzd2 (frizzled class receptor 2)
- gna13b (G protein subunit alpha 13b)
- grna (granulin a)
- havcr1 (hepatitis A virus cellular receptor 1)
- ifi30a (IFI30 lysosomal thiol reductase a)
- inpp5d (inositol polyphosphate-5-phosphatase D)
- inppl1a (inositol polyphosphate phosphatase like 1a)
- irf7 (interferon regulatory factor 7)
- itpr3 (inositol 1,4,5-trisphosphate receptor, type 3)
- jupa (junction plakoglobin a)
- krt8 (keratin 8)
- lmo2 (LIM domain only 2 (rhombotin-like 1))
- lrrk2 (leucine-rich repeat kinase 2)
- lum (lumican)
- mafba (MAF bZIP transcription factor Ba)
- mmp14a (matrix metallopeptidase 14a (membrane-inserted))
- mmp14b (matrix metallopeptidase 14b (membrane-inserted))
- mpeg1.1 (macrophage expressed 1, tandem duplicate 1)
- msna (moesin a)
- myb (MYB proto-oncogene, transcription factor)
- myh9a (myosin, heavy chain 9a, non-muscle)
- naca (nascent polypeptide associated complex subunit alpha)
- net1 (neuroepithelial cell transforming 1)
- nme2b.1 (NME/NM23 nucleoside diphosphate kinase 2b, tandem duplicate 1)
- osr1 (odd-skipped related transcription factor 1)
- pak2a (p21 protein (Cdc42/Rac)-activated kinase 2a)
- pard6gb (par-6 family cell polarity regulator gamma b)
- pitpnaa (phosphatidylinositol transfer protein, alpha a)
- ponzr1 (plac8 onzin related protein 1)
- ptbp1a (polypyrimidine tract binding protein 1a)
- ptpn6 (protein tyrosine phosphatase non-receptor type 6)
- rac2 (Rac family small GTPase 2)
- rgs2 (regulator of G protein signaling 2)
- rock2a (rho-associated, coiled-coil containing protein kinase 2a)
- rpl22l1 (ribosomal protein L22-like 1)
- rpl3 (ribosomal protein L3)
- rpl5a (ribosomal protein L5a)
- snx5 (sorting nexin 5)
- sting1 (stimulator of interferon response cGAMP interactor 1)
- tlr5b (toll-like receptor 5b)
- tnfrsf1a (tumor necrosis factor receptor superfamily, member 1a)
- tp63 (tumor protein p63)
- vclb (vinculin b)
- wnt5b (wingless-type MMTV integration site family, member 5b)
- ybx1 (Y box binding protein 1)
